# GABARAP

Organism: Homo sapiens
Source: miEAA, miRTarBase mature

microRNAs (39):
- hsa-miR-4494
- hsa-miR-4475
- hsa-miR-3619-5p
- hsa-miR-6134
- hsa-miR-6892-5p
- hsa-miR-4739
- hsa-miR-4668-5p
- hsa-miR-16-5p
- hsa-miR-3153
- hsa-miR-6739-5p
- hsa-miR-6855-3p
- hsa-miR-3618
- hsa-miR-26b-5p
- hsa-miR-4756-5p
- hsa-miR-4484
- hsa-miR-15b-5p
- hsa-miR-6165
- hsa-miR-139-5p
- hsa-miR-761
- hsa-miR-4694-5p
- hsa-miR-3689d
- hsa-miR-195-5p
- hsa-miR-8055
- hsa-miR-4427
- hsa-miR-3120-3p
- hsa-miR-6799-5p
- hsa-miR-15a-5p
- hsa-miR-1321
- hsa-miR-6851-5p
- hsa-miR-4499
- hsa-miR-4294
- hsa-miR-888-3p
- hsa-miR-4513
- hsa-miR-2392
- hsa-miR-27b-5p
- hsa-miR-3140-5p
- hsa-miR-6733-5p
- hsa-miR-214-3p
- hsa-miR-371a-3p
